Structure: eye skeletal muscle
Species: Mus musculus
Database: Alliance of Genome Resources curated wild-type expression
Identifier: EMAPA:17844
Parent terms: is a cranial muscle; is a eye muscle
Child terms with annotated genes: extrinsic ocular muscle (113)
Aspect: anatomical structure

Genes expressed here (55):
- Acta2 (actin alpha 2, smooth muscle, aorta): (TS24, immunohistochemistry) PMID:23201579; (TS26, immunohistochemistry) PMID:23201579
- Actc1 (actin, alpha, cardiac muscle 1): (TS22, RNA in situ) PMID:1723680
- Ahsg (alpha-2-HS-glycoprotein): (TS23, RNA in situ) PMID:21267068
- Arhgap36 (Rho GTPase activating protein 36): (TS23, RNA in situ) PMID:21267068
- Arpp21 (cyclic AMP-regulated phosphoprotein, 21): (TS23, RNA in situ) PMID:21267068
- Art1 (ADP-ribosyltransferase 1): (TS23, RNA in situ) PMID:21267068
- Art5 (ADP-ribosyltransferase 5): (TS23, RNA in situ) PMID:21267068
- Arx (aristaless related homeobox): (TS21, RNA in situ) PMID:17932502
- Barx2 (BarH-like homeobox 2): (TS23, RNA in situ) PMID:21267068
- Csrp3 (cysteine and glycine-rich protein 3): (TS23, RNA in situ) PMID:21267068
- Ddit4l (DNA-damage-inducible transcript 4-like): (TS23, RNA in situ) PMID:21267068
- Dll1 (delta like canonical Notch ligand 1): (TS21, knock-in reporter) PMID:10473134
- Erbb2 (erb-b2 receptor tyrosine kinase 2): (TS23, RNA in situ) PMID:21267068
- Erbb3 (erb-b2 receptor tyrosine kinase 3): (TS23, RNA in situ) PMID:21267068
- Fgfr4 (fibroblast growth factor receptor 4): (TS23, RNA in situ) PMID:21267068; (TS22, RNA in situ) PMID:1723680
- Fgfrl1 (fibroblast growth factor receptor-like 1): (TS23, RNA in situ) PMID:21267068
- Fst (follistatin): (TS23, RNA in situ) PMID:21267068
- Gucy1b1 (guanylate cyclase 1, soluble, beta 1): (TS23, RNA in situ) PMID:21267068
- Hacd1 (3-hydroxyacyl-CoA dehydratase 1): (TS22, RNA in situ) PMID:10644438
- Il33 (interleukin 33): (TS23, RNA in situ) PMID:21267068
- Kif1b (kinesin family member 1B): (TS23, RNA in situ) PMID:21267068
- Klhl40 (kelch-like 40): (TS23, RNA in situ) PMID:21267068
- Lmod3 (leiomodin 3 (fetal)): (TS23, RNA in situ) PMID:21267068
- Meox1 (mesenchyme homeobox 1): (TS21, RNA in situ) PMID:1363541
- Musk (muscle, skeletal, receptor tyrosine kinase): (TS23, RNA in situ) PMID:21267068
- Mustn1 (musculoskeletal, embryonic nuclear protein 1): (TS23, RNA in situ) PMID:21267068
- Mybpc1 (myosin binding protein C, slow-type): (TS23, RNA in situ) PMID:21267068
- Myf5 (myogenic factor 5): (TS23, RNA in situ) PMID:21267068
- Myh4 (myosin, heavy polypeptide 4, skeletal muscle): (TS23, RNA in situ) PMID:21267068
- Myh7b (myosin, heavy chain 7B, cardiac muscle, beta): (TS23, RNA in situ) PMID:21267068
- Myl1 (myosin, light polypeptide 1): (TS23, RNA in situ) PMID:21267068
- Myl4 (myosin, light polypeptide 4): (TS23, RNA in situ) PMID:21267068
- Mymx (myomixer, myoblast fusion factor): (TS23, RNA in situ) PMID:21267068
- Myog (myogenin): (TS21, knock-in reporter) PMID:33602287
- Nnat (neuronatin): (TS23, RNA in situ) PMID:21267068
- Nr2f1 (nuclear receptor subfamily 2, group F, member 1): (TS22, RNA in situ) PMID:7947324
- Nxpe2 (neurexophilin and PC-esterase domain family, member 2): (TS23, RNA in situ) PMID:21267068
- Palmd (palmdelphin): (TS21, RNA in situ) PMID:16765103
- Parm1 (prostate androgen-regulated mucin-like protein 1): (TS23, RNA in situ) PMID:21267068
- Pdgfa (platelet derived growth factor, alpha): (TS23, RNA in situ) PMID:21267068
- Pdgfrb (platelet derived growth factor receptor, beta polypeptide): (TS22, immunohistochemistry) PMID:8011581
- Phlda1 (pleckstrin homology like domain, family A, member 1): (TS23, RNA in situ) PMID:21267068
- Ppfia4 (protein tyrosine phosphatase, receptor type, f polypeptide (PTPRF), interacting protein (liprin), alpha 4): (TS23, RNA in situ) PMID:21267068
- Ppm1l (protein phosphatase 1 (formerly 2C)-like): (TS23, RNA in situ) PMID:21267068
- Ralgps2 (Ral GEF with PH domain and SH3 binding motif 2): (TS23, RNA in situ) PMID:21267068
- Rmdn3 (regulator of microtubule dynamics 3): (TS24, immunohistochemistry) PMID:18084773; (TS26, immunohistochemistry) PMID:18084773
- Serpine2 (serine (or cysteine) peptidase inhibitor, clade E, member 2): (TS23, RNA in situ) PMID:21267068
- Slitrk1 (SLIT and NTRK-like family, member 1): (TS23, RNA in situ) PMID:21267068
- Smpx (small muscle protein, X-linked): (TS23, RNA in situ) PMID:21267068
- Tceal3 (transcription elongation factor A (SII)-like 3): (TS23, RNA in situ) PMID:21267068
- Tnfrsf19 (tumor necrosis factor receptor superfamily, member 19): (TS23, RNA in situ) PMID:21267068
- Tnnc2 (troponin C2, fast): (TS23, RNA in situ) PMID:21267068
- Tspan9 (tetraspanin 9): (TS23, RNA in situ) PMID:21267068
- Tyrp1 (tyrosinase-related protein 1): (TS23, RNA in situ) PMID:21267068
- Ufsp1 (UFM1-specific peptidase 1): (TS23, RNA in situ) PMID:21267068

Further genes annotated to more specific terms (105):
- Acvrl1 (activin A receptor, type II-like 1)
- Adar (adenosine deaminase, RNA-specific)
- Alcam (activated leukocyte cell adhesion molecule)
- Alx4 (aristaless-like homeobox 4)
- Axl (AXL receptor tyrosine kinase)
- Bmp3 (bone morphogenetic protein 3)
- Casq2 (calsequestrin 2)
- Cblb (Cbl proto-oncogene b)
- Ccz1 (CCZ1 vacuolar protein trafficking and biogenesis associated)
- Cd248 (CD248 antigen, endosialin)
- Cdh15 (cadherin 15)
- Cdhr1 (cadherin-related family member 1)
- Chrng (cholinergic receptor, nicotinic, gamma polypeptide)
- Cpa6 (carboxypeptidase A6)
- Cxcl12 (C-X-C motif chemokine ligand 12)
- Dct (dopachrome tautomerase)
- Dner (delta/notch-like EGF repeat containing)
- Eln (elastin)
- Epha3 (Eph receptor A3)
- Ext1 (exostosin glycosyltransferase 1)
- Fgf5 (fibroblast growth factor 5)
- Fgf6 (fibroblast growth factor 6)
- Fibin (fin bud initiation factor homolog (zebrafish))
- Flnc (filamin C, gamma)
- Fn1 (fibronectin 1)
- Foxo1 (forkhead box O1)
- Foxp2 (forkhead box P2)
- Fus (fused in sarcoma)
- Gpc1 (glypican 1)
- Gpc4 (glypican 4)
- Grin2a (glutamate receptor, ionotropic, NMDA2A (epsilon 1))
- Hjv (hemojuvelin BMP co-receptor)
- Hs6st2 (heparan sulfate 6-O-sulfotransferase 2)
- Il1rapl1 (interleukin 1 receptor accessory protein-like 1)
- Irx1 (Iroquois homeobox 1)
- Itih5 (inter-alpha-trypsin inhibitor, heavy chain 5)
- Jag1 (jagged 1)
- Kank4 (KN motif and ankyrin repeat domains 4)
- Kcnd2 (potassium voltage-gated channel, Shal-related family, member 2)
- Kera (keratocan)
- Kif21a (kinesin family member 21A)
- Kif26b (kinesin family member 26B)
- Klhl1 (kelch-like 1)
- Lifr (LIF receptor alpha)
- Lum (lumican)
- Man1a (mannosidase 1, alpha)
- Map2k1 (mitogen-activated protein kinase kinase 1)
- Map2k2 (mitogen-activated protein kinase kinase 2)
- Mfap5 (microfibrillar associated protein 5)
- Mirg (miRNA containing gene)
- Myh1 (myosin, heavy polypeptide 1, skeletal muscle, adult)
- Myh15 (myosin, heavy chain 15)
- Myh2 (myosin, heavy polypeptide 2, skeletal muscle, adult)
- Myh3 (myosin, heavy polypeptide 3, skeletal muscle, embryonic)
- Myh6 (myosin, heavy polypeptide 6, cardiac muscle, alpha)
- Myh7 (myosin, heavy polypeptide 7, cardiac muscle, beta)
- Myh8 (myosin, heavy polypeptide 8, skeletal muscle, perinatal)
- Myl2 (myosin, light polypeptide 2, regulatory, cardiac, slow)
- Myl3 (myosin, light polypeptide 3)
- Mylpf (myosin light chain, phosphorylatable, fast skeletal muscle)
- Myom1 (myomesin 1)
- Myom2 (myomesin 2)
- Myom3 (myomesin family, member 3)
- Nedd4 (neural precursor cell expressed, developmentally down-regulated 4)
- Nefl (neurofilament, light polypeptide)
- Nid1 (nidogen 1)
- Npy2r (neuropeptide Y receptor Y2)
- Nr2f2 (nuclear receptor subfamily 2, group F, member 2)
- Nrk (Nik related kinase)
- Ntn1 (netrin 1)
- Olfm1 (olfactomedin 1)
- Opa3 (optic atrophy 3)
- Pam (peptidylglycine alpha-amidating monooxygenase)
- Pax7 (paired box 7)
- Pcdh11x (protocadherin 11 X-linked)
- Pitrm1 (pitrilysin metallepetidase 1)
- Pitx2 (paired-like homeodomain transcription factor 2)
- Pitx3 (paired-like homeodomain transcription factor 3)
- Plpp3 (phospholipid phosphatase 3)
- Prkd3 (protein kinase D3)
- Prox1 (prospero homeobox 1)
- Pygm (muscle glycogen phosphorylase)
- Rgs5 (regulator of G-protein signaling 5)
- Rimklb (ribosomal modification protein rimK-like family member B)
- Robo1 (roundabout guidance receptor 1)
- Rps9 (ribosomal protein S9)
- Rspo2 (R-spondin 2)
- Scx (scleraxis scleraxis bHLH transcription factor)
- Sema5a (sema domain, seven thrombospondin repeats (type 1 and type 1-like), transmembrane domain (TM) and short cytoplasmic domain, (semaphorin) 5A)
- Slc14a1 (solute carrier family 14 (urea transporter), member 1)
- Slc26a7 (solute carrier family 26, member 7)
- Slc5a3 (solute carrier family 5 (inositol transporters), member 3)
- Slc6a2 (solute carrier family 6 (neurotransmitter transporter, noradrenalin), member 2)
- Snap25 (synaptosomal-associated protein 25)
- Sned1 (sushi, nidogen and EGF-like domains 1)
- Tes (testin LIM domain protein)
- Tle2 (transducin-like enhancer of split 2)
- Tmod1 (tropomodulin 1)
- Tnmd (tenomodulin)
- Tpm1 (tropomyosin 1, alpha)
- Tppp3 (tubulin polymerization-promoting protein family member 3)
- Traf3ip3 (TRAF3 interacting protein 3)
- Ttn (titin)
- Wnt4 (WNT family member 4)
- Zfp703 (zinc finger protein 703)
